# histidine-tRNA ligase activity

Organism: Xenopus laevis
Source: Gene Ontology annotations
Aspect: molecular function
Evidence codes: IEA electronic annotation

Catalysis of the reaction: ATP + L-histidine + tRNA(His) = AMP + diphosphate + L-histidyl-tRNA(His).

Genes annotated directly (2):
- hars1.L (histidyl-tRNA synthetase 1 L homeolog): enables, IEA
- hars2.L (histidyl-tRNA synthetase 2 L homeolog): enables, IEA

Identifier: GO:0004821
Synonyms: histidyl-tRNA synthetase activity
Parent terms: is a aminoacyl-tRNA ligase activity
